Organism: Mus musculus
Source: miEAA, miRWalk GO mature

microRNAs (2):
- mmu-miR-136-5p
- mmu-miR-301b-3p

microRNA set: GO0007140 male meiosis
